high-affinity zinc transmembrane transporter activity
Escherichia coli K-12, Gene Ontology annotations

Enables the transfer of zinc ions (Zn2+) from one side of a membrane to the other, probably powered by proton motive force. In high-affinity transport the transporter is able to bind the solute even if it is only present at very low concentrations.

Identifier: GO:0000006
Synonyms: high affinity zinc uptake transmembrane transporter activity
Parent terms: is a zinc ion transmembrane transporter activity
Aspect: molecular function
Evidence codes: IBA biological aspect of ancestor; IDA direct assay

Genes annotated directly (1):
- znuB (Zn(2(+)) ABC transporter membrane subunit): enables, IDA PMID:9680209; IBA
